Transcription factor: foxh1 (forkhead box H1) (part 2 of 2)
Species: Danio rerio
Database: UniBind robust binding sites
Method: ChIP-seq peaks with a well-placed motif match, within 1000 bases of a transcription start site

Genes with a site, most supported first, continued:
znf1035, si:dkeyp-84f3.11, hcst, prelid3a, si:dkey-29h14.10, derl1, nsmce2, esrp1, rpp38, mcl1b, vps72b, pear1, dennd3b, phf20l1, chd4b, wnt4b, leng1, klhl32, faxcb, si:ch211-232m19.4, gnl2, dnali1, snip1, phactr4b, ENSDARG00000095152,
rab42b, ENSDARG00000104311, stk40, aldh5a1, tsnare1, mrap2a, pi4kb, eny2, zgc:77056, tmem42a, gbp, si:dkey-181d19.3, si:dkey-7j14.6, mtmr11, si:dkey-82o10.4, rpl28, smpd5, sacm1lb, malsu1, si:ch1073-209e23.1, ENSDARG00000117371, soul3, ppp2r5ca, spint1a, pak6,
ENSDARG00000117623, gdf3, supt3h, si:ch73-340m8.3, ephx2, vsnl1b, foxo3a, klhl10b.2, fzd3b, akap6, mgaa, mapkbp1, dact1, arid4a, ENSDARG00000097666, psma3, gabrr2a, ism2a, cyp26c1, mgmt, neurl1ab, chst15a, htra1a, pdzd8, ugp2b,
abch1, rlf, map4k3b, kbtbd11, tdh2, wapla, grid1a, ccser2a, pgrmc2, jade1, ncmap, rps6ka1, dre-mir-124-4, ptafr, heatr5a, hectd1, si:dkey-18b8.8, eml1, pkdccb, itpka, arhgap5, si:ch211-139d20.3, grhl1, si:ch211-132f19.7, pals1a,
asap2a, adam17a, si:dkey-174c12.3, rnf144aa, mideasb, mta1, tmem229b, nkx2-1, ccdc88c, crim1, si:dkey-16j16.4, itpk1b, ktn1, peli2, naa30, ttbk2a, kif6, fcf1, galnt16, jdp2a, syncripl, znf982, si:ch211-168d23.3, numb, tgfb3,
meis2a, si:ch1073-425j19.2, serpina10b, whamm, gatm, trpm7, larp6a, lsm14ab, rec114, clns1a, myo7aa, eif2a, ENSDARG00000100084, pdp2, terb1, chkb, fgd4a, srgap1a, panx2, ric8b, slc6a15, zc3h18, si:dkey-102f14.7, siah1, LOC137488389,
SNORD111, st3gal2, hacd3, rpl4, zwilch, LOC137488383, LOC137488385, chka, ripor1, bcar1, si:dkey-11d18.4, si:ch211-212b13.1, rasgrf1, si:ch211-220f16.2, tcf25, dhx36, tiparp, ENSDARG00000100141, ppp1r13l, opa3, sipa1l3, six5, zbtb38, bcl7bb, si:ch211-151h10.2,
aplp2, siral1, srpra, arfgap2, qser1, depdc7a, rnpepl1, ap2m1b, si:ch211-136a13.2, yif1b, insyn1, ube2q1, ENSDARG00000117378, snx13, hycc1, rapgef5a, zgc:86598, hivep1, rragcb, kcnk9, cica, erf, si:ch73-367f21.6, rab25a, prcc,
si:dkey-105n5.5, s100u, si:dkey-105n5.3, pygo2, efna1a, trim46b, chrna11, rprd2a, crabp2b, ENSDARG00000097956, clcn1a, grin2da, znf865, u2af2b, ago3b, tpm3, arhgef2a, hsbp1l1, slc66a2, cpsf1, slc25a32a, lrp12, tmem200b, sh3bgrl3, tpbg1b,
arid1ab, lin28ab, foxo6b, ctps1a, gmeb1, snx10a, dync1li1, wipf3, creb5a, hoxa13a, HOTTIP_2, hoxa5a, osbpl3a, si:ch211-155k24.9, rftn1a, nutf2l, nfatc1, glcci1a, ints3, csnk2b, tmem268, si:ch211-222e23.2, mgat1b, e2f3, tspan13b,
trit1, meox2b, atxn1a, zgc:91944, mtdha, ak2, anln, si:dkey-64i20.1, zmym4.2, clxn, grnas, cdk6, fam133b, crtc2, nfyc, cart4, anp32e, crtap, clasp2, pum1, ENSDARG00000109996, sack1hb, si:ch211-193k19.2, lypla2, LOC100500933,
nup153, slc30a8, si:ch73-187m15.6, ago4, ENSDARG00000117637, psmd3, prdm1b, si:ch73-359m17.11, si:ch73-359m17.2, si:ch1073-376c22.1, zmp:0000000625, TADA1, dhx30, foxc1a, foxf2a, cacna1eb, ss18, dab1b, tubb2, zyg11l, pter, egfra, cables1, tnk2b, dlg1b,
sft2d3, wdr33, ipo13a, si:ch73-344o19.1, zgc:153115, ephb3a, si:ch211-71m22.5, gipc2, ap2m1a, zgc:55943, sec22ba, slc35a3b, pfn2a, gng12a, bpnt2, si:dkey-72l21.8, greb1l, ro60, si:dkey-34k9.3, arhgap29b, ubxn7, tfa, st3gal3b, ptprfb, cc2d1b,
zfyve9a, odr4, tpra, ctdsplb, mplkip, chd7, septin2, gorasp1a, col15a1b, si:dkeyp-99c4.2, slc12a7a, ano8a, si:dkey-208k22.1, crtc1a, LOC141378203, palm1b, glis1a, si:dkey-181m9.8, cdh12a, si:ch211-207d6.2, cnpy1, rbm33b, kcnb2a, myom1a, yes1,
stam, retreg1, epdr1, nol7, ankhb, mycb, si:ch211-139k8.2, asap1a, nrbp2a, si:ch211-236l6.2, slc6a9, zgc:113531, ENSDARG00000100819, ptch2, cop1, plk3, ankrd45, rasal2, si:ch73-27j14.2, ccnl1b, ENSDARG00000111952, gng7, zgc:101744, gpr160, prkci,
rpph1, zgc:66427, cbln13, cbln12, acin1a, si:ch211-14a17.11, rnf212b, prmt5, psmb11a, basp1, si:ch211-220f13.5, efr3a, crema, kirrel1b, pip4p1a, eif4e2, camsap2b, cul3a, lpar5a, per2, rorcb, blvra, coa1, zcchc2, adcyap1r1a,
ghrhra, ftr87, lrrc24, admp, ranbp3b, ctnnbl1, ankrd12, si:ch211-178n15.1, jund, slc25a42, btbd2b, si:dkeyp-68b7.5, foxl2b, ENSDARG00000117348, LOC110438156, stk11, mir9-7, slc16a10, si:dkey-121j17.6, myo6a, lyrm2, pcmt1, nup43, trim67, fsaf1,
ENSDARG00000117320, sptlc2b, trappc8, tns3.2, si:ch211-121a2.4, glrx5, dtl, lpgat1, slc30a1a, fam20b, gtf2a1, ches1, psmc1b, calm1b, si:ch211-173b9.6, brms1lb, kctd1, gpr132b, cdc42bpb, tdh, znf513a, sgpp1a, ppp1r13bb, syne2a, dcun1d4,
ociad1, si:ch211-14g4.4, map3k7, cyp2n13, chst14, zbtb2b, si:dkey-1h6.8, vps18, rgs6, si:dkey-156m18.2, srsf5b, thbs1b, rnf144ab, cep43, acat2, wtap, sod2, usta, stxbp5a, sesn1, snx3, afg1lb, si:dkey-65b13.13, atf6, tprb,
ivns1abpa, mcm3, cnstb, cdc42bpab, fzd3a, si:dkey-1j5.4, ncoa1, flvcr1, vash2, si:ch211-243j20.2, msraa, pbk, slc35d3, cep85l, nus1, adorb1a, runx2b, atad2b, zc3h14, tfap2b, ipo13b, slc35b2, si:ch73-91k6.2, hlx1, phactr1,
arf6a, prpf39, fkbp3, cipcb, yy1b, tsc22d4, LOC100331694, ENSDARG00000116804, onecut2, si:ch73-299h12.1, bif1.1, ENSDARG00000101790, atp8b1, setx, lrrc8aa, camsap1a, shroom3, wdr38, rpl35, prodha, rexo4, fnbp1b, si:dkey-163m14.10, arhgap24, znf532,
cast, zgc:64106, stxbp1a, ulk1b, p2rx4a, vps29, atp2a2b, stx2a, dnai1.2, LOC110438227, si:dkeyp-116h7.4, vav2, smpd4, med15, rpl17, nkx6-1, rgs7bpb, pold3, neu3.2, bud13, zw10, zbtb16a, cadm1a, jam3b, zgc:171740,
nfrkb, cnksr2b, ENSDARG00000020811, cldn3c, LOC137488881, gng3, zgc:77262, pacs1a, zgc:100829, snx12, rhogb, adra2db, ndst1b, ubtd2, cnot8, arl10, grk6, zgc:77151, ndfip1l, ripply1, klf8, rab24, trarg1b, pafah1b1b, mntb,
crebrf, pcyox1l, aff4, dkc1, ppp2cab, ube2b, jade2, si:ch1073-335m2.2, capzb, ENSDARG00000094388, dstyk, nuak2, pth4, elf3, znf1186, si:ch73-138e16.4, ENSDARG00000115737, si:ch211-255f4.9, si:dkeyp-79b7.13, si:dkey-4c15.9, zgc:113220, pak2b, lmnb2, lim2.2, ENSDARG00000100132,
fbn3, smarcd1, cela1.1, si:dkey-182g1.8, rnh1, LOC108181150, rassf1, slc71a1-1, use1, ccnt2b, mir128-1, adarb1a, s100b, gpc5b, dbt, cts12, ankrd29, ier5, nfia, marchf2, pip5k1ca, gatad2ab, si:dkey-78l4.6, rxfp3.2b, mbd3b,
ssbp4, gna11a, gna15.1, cdc34a, nek7, dennd1b, rgs13b, ENSDARG00000107385, si:dkeyp-98a7.1, gde1, dusp5, mxi1, si:dkey-169i5.2, rpl32, pcbp4, dag1, rnf13, tsc22d2, acy1, elavl2, arhgef3, gmppb, rhoac, slc34a2b, rabggta,
wnt7ab, ngfa, syt2a, LOC101884738, ccm2l, acss2, mtcl2, krt5, rybpa, pigt, znf512b, ENSDARG00000106991, slc2a4rg, ENSDARG00000093794, exosc10, phf20b, snphb, dnmt3bb.2, dnase1l1, lrrc23, si:rp71-17i16.7, taf13, uba1, LOC137490624, vps13d,
eif4g3b, si:dkey-24d19.3, noc2l, hspb7, szrd1, ENSDARG00000056318, ENSDARG00000079148, si:dkey-31b16.16, c1qtnf12, syt6a, zbtb48, nol9, ttpal, pkig, scn8aa, phf8, znf385a, ube4b, rbp7a, clstn1, asxl1, pcmtd2a, si:dkey-202m22.9, xkr7a, selenoi,
phip, hmgn3, tbpl1, hbs1l, slc48a1a, dazap2, smagp, fam110c, ccnt1, rarga, hoxc10a, hoxc3a, hoxc6a, nfe2, zgc:174906, ENSDARG00000117697, LOC560023, irx7, bcas1, scube3, LOC110438307, atp1b2a, tfr2, calcrl2, col24a1,
tgfbr1b, hecw1a, cdk13, rreb1a, ENSDARG00000117682, dipk2ab, zgc:174877, arhgap21a, kmt2ca, ptprh, gnal, cdv3, fen1, tm9sf1, ncoa2, zfx, mllt10, bmi1a, sec61g, slc22a13b, LOC795699, drd3, atp8a2, bhlhe22, pde7a,
dnajc5b, si:ch73-264p11.1, tmtopsb, cops9, tnikb, stag1b, vipr2, dre-mir-137-2, ptbp2a, tlcd4a, f3a, abcd3a, steap2, si:dkeyp-34b8.3, ENSDARG00000117540, si:ch73-173p19.1, tmeff1b, asic1c, ctnna1, ube2v2, rbbp8, naglu, ube2ib, pdpk1b, igl3c3,
ntn2, si:ch73-171a6.6, gfod1, LOC100001114, rheb, snx16, szl, rxfp3.3b, ppm1h, cdkn1bb, tmpob, slc25a3b, ccdc77, incenp, morc2, saxo4, deaf1, LOC137489404, appl2, sin3aa, cspg4, peak1, ptdss2, dgkzb, camk1db,
muc5.2, lrrc4ca, ppp6r3, map1lc3b, uba2, septin15, smpd3, znrf1, csnk2a2b, pla2g15, pax6a, ENSDARG00000029168, cecr2, fgf6a, ccnd2a, cav2, map1ab, gramd4b, kcna1a, kxd1, wnk1a, kcnj11, hic1l, acsbg1, dld,
asb15a, fnbp4, cnot2, arid3b, ube2q2, pim3, brd1b, api5, si:ch73-330k17.3, slc27a2b, ctdspl2a, frs2b, wwp2, sntb2, si:dkey-261m9.7, si:dkey-261m9.6, ENSDARG00000109755, si:dkey-261m9.19, fancf, kif21a, cpne8, amfra, ENSDARG00000116673, faap24, bmb,
ENSDARG00000070280, ENSDARG00000114334, ENSDARG00000115799, nfat5a, igl4c1, slc10a3, a2m3h, tefb, ddx39ab, prr36b, hook2, elac2, mmd, tfap4, cyp2k21, gadd45gip1, nfixb, kctd13, sh2b1, atxn2l, phb1, znf652, phospho1, natd1, mapk8ip3,
slc17a7a, gys1, wfikkn2a, aqp8b, hagh, tnpo2a, tlk2, LOC563017, slc35b1, tlcd3ba, taok2a, zgc:123295, crhr1, cdc27, kansl1b, rdm1, ifnphi2, ppp1r9ba, hoxb3a, copz2, si:dkey-68o6.5, ep300b, si:ch211-256m1.9, smurf2, grb2b,
hmgxb4a, foxd7, rhot1a, hapstr1a, ptx4, eci1, septin12, fbxl16, lgals1l1, sack1fa, eif3d, ENSDARG00000103130, LOC137490811, akt1s1, si:ch211-51c14.1, LOC137490050, si:dkey-105i19.5, ppp1caa, elob, smg1, syt17, c1ql1l2, rnf113a, snrnp70, prr12b,
pax10, kat8, tbc1d10b, prr14, aoc2, rarab, si:ch73-384n10.7, rpl23, nacc1a, ighv9-3, ighv8-4, ENSDARG00000096275, carm1, tnrc6c1, ENSDARG00000079353, psmd11a, traf7, ezh1, retreg3, srcin1a, baxa, mpp3a, aldoaa, cln3, shmt1,
pdap1b, bud31, actb2, fscn1a, rnf216, gna12a, si:ch211-25b15.1, axin1, si:ch211-207b24.4, znf750, slc16a5b, prkacaa, asf1ba, gas7a, si:dkey-210j14.3, colgalt1a, pbx4, camsap3, dnmt1, ubald1b, aanat2, kank2, usp36, si:ch211-110e21.4, mettl23,
jmjd6, lmtk2, gid4, proza, msgn1, tulp4a, tmem214, mrap2b, arid2, dnajc2, si:dkey-97m3.1, slco1c1, aebp2, plekha5, gpr37b, creb3l2, si:ch211-258f14.2, snap91b, mapk12b, pou3f2a, ifrd1, si:ch211-284e3.2, cdk17, camk1da, fbxl14b,
ttll12, mpped1, scube1, shank3b, wnt16, b2m, ifng1, si:dkey-261e22.4, si:dkey-183c2.5, cmasa, LOC137494511, ube2h, atp2b1a, sinhcaf, ascl1a, anks1b, sco2, atxn10, cacna1c, lin7a, acss3, hcls1, kdm7aa, slc35e3, acot17,
scyl2, st8sia1, LOC103910472, si:dkeyp-109b10.1, LOC110439496, ENSDARG00000112043, ENSDARG00000117524, large1, arfgap3, rnf170, bbln, SNORA63, mlxipl, mvb12ba, msi1a, nf2a, ydjc, ckap2l, neff1, add2, txnrd2.2, znrf3, slc39a14, galnt9, si:dkey-215k6.1,
si:ch211-225b11.4, arhgef9a, rpl36a, nono, prps1a, stag2a, tp53, gas2l1, emid1, mrpl41, pnpla7b, abca2, zfand5a, cemip2, klf9, si:ch211-214j8.15, tbx3b, unc5db, hdr, histh1l1, loxl2b, ENSDARG00000115201, tcima, ppp3cca, nsmfb,
si:dkey-61l1.4, cacna1ba, h2ax, ftr83, ube2g1a, p2rx1, si:dkey-220k22.1, lmo4la, LOC100001344, hexb, foxd1, btf3, steep1, mark4a, hnrnpl, nfkbib, ltbp3, scn4bb, rnf214, LOC110438659, gucy2d, bmp2k, prkg2, cds1, snx18a,
golph3a, cfap251, p2rx5, emc6, rufy3, U5, rhobtb4, si:dkey-40c11.2, dapk1, kank1a, dmrt3a, dmrt2a, smarca2, vcana, mblac2, LOC137495630, ppef2a, spag8, mks1, mrm1, ppm1db, fer, pisd, hoatz, si:ch73-158n7.2,
vps37d, tmem248, rad51d, castor2, lrwd1, orai2, napaa, zbed4l2, nanos2, surf4l, rgs3b, camsap1b, b4galt4, mepcea, spaw, si:dkey-204g14.4, si:dkey-204g14.5, znf1005, mtrfr, ythdc1, pappaa, fam78ab, LOC568758, tbx5a, wbp1,
pax8, marf1, cdkn2d, keap1b, zeb2b, tgif2, lrrc41, gorasp2, slc25a12, rapgef4b, ihhb, dzip1, fkbp11, plppr2b, slc44a2, kalrnb, map3k2, abi2b, wipf1b, pcnt, senp2, fam171b, baz2ba, si:dkeyp-15g8.5, bmpr2a,
cxcr4a, ENSDARG00000096929, fmnl2b, tmem198ab, nck2b, lrrfip1b, cbx8b, rab11fip4b, ntn1a, rhebl1, lhfpl4a, si:dkey-156n14.3, ddx17, aanat1, brdt, si:ch211-15l16.3, ENSDARG00000100836, zgc:103559, kif1aa, ryk, si:dkeyp-101f3.2, evi5b, zgc:172121, nme7, dnajc6,
si:ch211-90h23.2, hes1, rp2, vdrb, stat2, b4galnt1b, smarcc2, sec61a1a, si:ch211-242n18.1, ttll3, tspo, srsf3a, ENSDARG00000102957, rad18, gpx1b, sema3fa, rybpb, ppp4r2b, chl1b, tardbpb, padi2, wnt2ba, slc16a1a, slc5a8l, gnas,
si:dkey-6e2.2, ripor3, ywhaba, zc3h10, gdf5, tead3b, ube2c, tox2, ralgapb, kdm6al, drap1, slc12a10.3, zgc:195075, arhgef11, ENSDARG00000105352, si:dkey-23a13.18, si:dkey-23a13.17, si:ch1073-35f11.1, si:ch73-368j24.3, ENSDARG00000105468, ENSDARG00000105400, si:ch73-368j24.16p, zgc:112234, ENSDARG00000105345, sf3b2,
b4gat1, pfdn2, jac7, pcsk6, selenos, chsy1, asb7, lins1, zfand6, tlnrd1, stard5, si:cabz01068273.1, slc25a22b, arih1l, abhd2a, mta2, kcnk7, peli3, rgs12a, si:dkey-38l22.2, si:ch211-196p9.1, unm_sa40862, si:ch211-285j22.5, ntn5, si:dkey-33c9.8,
si:dkey-19b23.10, si:dkey-19b23.9, dnajc3b, si:dkey-85k7.8, nlgn2a, pygmb, ajuba, si:ch211-216p19.4, slc7a8a, aspnat, rcor2, cd99l2, si:ch211-196f2.3, sox19b, phf23b, pde3b, si:ch211-77a11.3, rras2, LOC108179061, acd, exosc6, tln2a, wdr76, apba2b, eif3jb,
kcna4, ano5b, anp32a, LOC141375393, rxfp3.3a1, pias1a, smad6a, si:ch211-98n17.5, bbox1, plekhg4, slc12a4, fto, aplnr2, zgc:110699, dgkza, mdka, slc8b1, lsp1b, slc67a1, maf1b, shrprbck1r, dync2i1, si:dkey-151p11.2, en2a, smarcd3b,
dnaja2a, si:ch211-189a15.5, shcbp1, slc25a44b, si:dkey-24m14.5, cdkn1ca, trpm5, igf2a, tsg101b, fjx1, pamr1a, apip, hsd17b12b, irs4b, usp12b, arhgap36, nhsl2, si:dkey-286h2.5, tmem208, cgnl1, znf609b, si:ch211-96b20.2, lto1, ccnd1, cdt1,
aprt, senp8, ank2b, nsmaf, haus6, brms1, stim2b, sinhcafl, usp47, tead1b, pkd1l2b, nfat5b, lnc.veal2, usp10, znf821, sec24d, dhx15, lgi2a, LOC100147849, hectd4, znf219, LOC100329294, ENSDARG00000112958, ptger4a, seta,
fut9b.4, bicdl1, cux2b, cldn5a, ciao1, ppp2r2aa, grip2a, ENSDARG00000093022, gata1b, usp11, si:dkey-83k24.5, trim33, kif2a, doc2g, dedd, si:dkey-6n6.1, lhx4, gclm, eps15, si:ch73-22b20.4p, pde4d, slc44a5b, notch2, rfx2, fzr1a,
LOC110440008, aldh9a1a.1, si:ch211-196c10.14, mkrn4, fance, elapor1, bbof1a, nfyal, ngrn, atxn7l2b, ampd2b, gnat2, atp5pb, si:dkey-183p4.9, si:ch211-167b20.7, ENSDARG00000097877, cacna1sb, tmem115, rhoab, arih2, tmem51a, tafa3b, kcnd3, ddx20, inka2,
grid2, ptch1, ENSDARG00000095859, derl3, odf2b, vgll4l, syn1, ghra, rgs7bpa, pbx3b, pold2, mapkapk2b, ENSDARG00000117159, cabp1a, asphd2, kdm2ba, rnf10, kcnip3a, rassf2a, ulk1a, mhc1laa, ubap2b, ogdha, adam9a, si:ch211-119d14.3,
qars1, ogg1, ybx1, mthfr, aak1a, lgi3, fgfr1a, nr5a1a, gnb1a, casp10, si:ch211-245l1.1, si:ch211-245l1.2, sp3a, dlx1a, ubr3, gpr45, coa5, bin1a, tmem198aa, col4a2, gsk3ba, wnt6b, itgav, sumo3b, myo10l3,
myo1b, fbxl3a, kbtbd7, trim45, man1a2, hao2, popdc2, lats2, xpo4, gjb8, arhgef7a, lmo7a, ENSDARG00000116164, lypd6, esyt3, ints6, wdfy2, serpine3, epc2, poglut2, si:dkey-193n17.9, epb41l5, fdx1, phf11, si:ch211-261i19.3,
dcbld2, gja5a, morc3a, ankrd44, si:ch211-117m22.2, nhlh2, usp9, mpc2b, pou2f1b, ENSDARG00000117583, tfdp1a, gabpa, rcan1a, myl1, ikzf2, akap19, pms1, ormdl1, si:ch211-198b21.6, LOC110440056, twist2, hdac4, gjc4b, si:dkey-79p17.4, bbs5,
cobll1b, pou4f3, tbl1x, rpl31, cnot11
